Organism: Homo sapiens
Source: Harmonizome dataset KEGG Pathways
Set type: pathway
Association: protein-pathway associations from curated pathways
Measurement: association by literature curation

Genes (16):
HEXB, SLC33A1, ST6GALNAC5, HEXA, ST3GAL5, ST8SIA1, ST6GALNAC4, ST6GALNAC3, LCT, B3GALT4, ST3GAL1, ST6GALNAC6, ST8SIA5, GLB1, ST3GAL2, B4GALNT1

Gene set: glycosphingolipid biosynthesis ganglioseries
